SIK3 (SIK family kinase 3)
Homo sapiens, KEA3, STRING.bind library

Content: physical partners from STRING

Interacting proteins (10):
SFN, SMAD2, SMAD3, TAB2, YWHAB, YWHAE, YWHAG, YWHAH, YWHAQ, YWHAZ
